Organism: Pseudomonas aeruginosa PAO1
Source: Gene Ontology annotations
Aspect: molecular function
Evidence codes: IBA biological aspect of ancestor

Genes annotated directly (1):
- PA3200 (hypothetical protein): enables, IBA

GO term: 5'-3' RNA exonuclease activity
Catalysis of the sequential cleavage of mononucleotides from a free 5' terminus of an RNA molecule.
Identifier: GO:0004534
Synonyms: 5'-3' exoribonuclease activity
Parent terms: is a 5'-3' exonuclease activity; is a RNA exonuclease activity, producing 5'-phosphomonoesters
